Long chain 3-hydroxyacyl-CoA dehydrogenase deficiency
Homo sapiens, Orphanet rare diseases and associated genes

A mitochondrial disorder of long chain fatty acid oxidation characterized in most patients by onset in infancy/ early childhood of hypoketotic hypoglycemia, metabolic acidosis, liver disease, hypotonia and, frequently, cardiac involvement with arrhythmias and/or cardiomyopathy.

Identifier: ORPHA:5
Parent terms: is a Fatty acid oxidation and ketogenesis disorder with hypertrophic cardiomyopathy; is a 3-hydroxyacyl-CoA dehydrogenase deficiency; is a Rare hereditary metabolic disease with peripheral neuropathy; is a Rare disorder with progressive generalized retinal disorder as a major feature; is a Syndrome with hypoparathyroidism

Associated genes (1):
- HADHA (hydroxyacyl-CoA dehydrogenase trifunctional multienzyme complex subunit alpha): disease-causing germline mutation(s)
